Organism: Homo sapiens
Source: Probes & Drugs

Targets (91):
- ABCB11 (ATP binding cassette subfamily B member 11): biochemical pActivity 4.44; cellular pActivity 4.35
- ABCC4 (ATP binding cassette subfamily C member 4 (PEL blood group)): cellular pActivity 4.78
- ABCG2 (ATP binding cassette subfamily G member 2 (JR blood group)): cellular pActivity 4.3
- ABHD5 (abhydrolase domain containing 5, lysophosphatidic acid acyltransferase): biochemical pActivity 5.15
- ACHE (acetylcholinesterase (Yt blood group)): biochemical pActivity 5.4
- ADORA1 (adenosine A1 receptor): biochemical pActivity 5.05; cellular pActivity 5.23
- ADORA2A (adenosine A2a receptor): biochemical pActivity 5.58; cellular pActivity 4.65
- ADORA3 (adenosine A3 receptor): biochemical pActivity 6.32; cellular pActivity 5.14
- AGTR1 (angiotensin II receptor type 1): biochemical pActivity 4.44
- ALDH1A1 (aldehyde dehydrogenase 1 family member A1): biochemical pActivity 4.8
- ALOX12 (arachidonate 12-lipoxygenase, 12S type): biochemical pActivity 4.58
- ALOX15 (arachidonate 15-lipoxygenase): biochemical pActivity 4.82
- AMPC: biochemical pActivity 6.45
- APBA1 (amyloid beta precursor protein binding family A member 1): biochemical pActivity 5.48
- BCHE (butyrylcholinesterase): biochemical pActivity 5.61
- BLM (BLM RecQ like helicase): biochemical pActivity 5.4
- CACNA1B (calcium voltage-gated channel subunit alpha1 B): biochemical pActivity 5.48
- CACNA1C (calcium voltage-gated channel subunit alpha1 C): blocker; biochemical pActivity 7.82; cellular pActivity 6.43; drug target
- CACNA1D (calcium voltage-gated channel subunit alpha1 D): inhibitor, antagonist; biochemical pActivity 7.7; cellular pActivity 5.87
- CACNA1F (calcium voltage-gated channel subunit alpha1 F): antagonist; biochemical pActivity 6.0
- CACNA1G (calcium voltage-gated channel subunit alpha1 G): inhibitor
- CACNA1H (calcium voltage-gated channel subunit alpha1 H): inhibitor
- CACNA1I (calcium voltage-gated channel subunit alpha1 I): inhibitor
- CACNA1S (calcium voltage-gated channel subunit alpha1 S): blocker; biochemical pActivity 7.82; cellular pActivity 6.43; drug target
- CACNB2 (calcium voltage-gated channel auxiliary subunit beta 2): inhibitor
- CALM1 (calmodulin 1): inhibitor
- CALM2 (calmodulin 2): inhibitor
- CALM3 (calmodulin 3): inhibitor
- CCR2 (C-C motif chemokine receptor 2): cellular pActivity 5.86
- CHRM1 (cholinergic receptor muscarinic 1): biochemical pActivity 4.8
- CYP1A2 (cytochrome P450 family 1 subfamily A member 2): biochemical pActivity 7.3; cellular pActivity 6.52
- CYP2C19 (cytochrome P450 family 2 subfamily C member 19): biochemical pActivity 5.1
- CYP2C9 (cytochrome P450 family 2 subfamily C member 9): biochemical pActivity 4.8
- CYP2D6 (cytochrome P450 family 2 subfamily D member 6 (gene/pseudogene)): biochemical pActivity 4.4
- CYP2J2 (cytochrome P450 family 2 subfamily J member 2): biochemical pActivity 5.51
- CYP3A4 (cytochrome P450 family 3 subfamily A member 4): biochemical pActivity 4.96
- DRD1 (dopamine receptor D1): biochemical pActivity 4.58
- FBXO3 (F-box protein 3): biochemical pActivity 4.9
- FFP: biochemical pActivity 4.43
- GLRA1 (glycine receptor alpha 1): antagonist
- GLRA3 (glycine receptor alpha 3): antagonist
- GLRB (glycine receptor beta): antagonist
- GMNN (geminin DNA replication inhibitor): biochemical pActivity 4.9
- GSR (glutathione-disulfide reductase): biochemical pActivity 4.7
- HIF1A (hypoxia inducible factor 1 subunit alpha): biochemical pActivity 6.15
- HPGD (15-hydroxyprostaglandin dehydrogenase): biochemical pActivity 4.8
- HSD17B10 (hydroxysteroid 17-beta dehydrogenase 10): biochemical pActivity 5.0
- HTR2B (5-hydroxytryptamine receptor 2B): cellular pActivity 5.17
- HTR2C (5-hydroxytryptamine receptor 2C): cellular pActivity 4.88
- IDO1 (indoleamine 2,3-dioxygenase 1): cellular pActivity 4.34
- IDO2 (indoleamine 2,3-dioxygenase 2): cellular pActivity 5.82
- KCNA1 (potassium voltage-gated channel subfamily A member 1): blocker; biochemical pActivity 4.02
- KCNA2 (potassium voltage-gated channel subfamily A member 2): blocker; biochemical pActivity 4.7
- KCNA5 (potassium voltage-gated channel subfamily A member 5): blocker; biochemical pActivity 4.1; cellular pActivity 5.21
- KCNA7 (potassium voltage-gated channel subfamily A member 7): blocker; biochemical pActivity 4.9
- KCNC1 (potassium voltage-gated channel subfamily C member 1): blocker
- KCND3 (potassium voltage-gated channel subfamily D member 3): inhibitor
- KCNH2 (potassium voltage-gated channel subfamily H member 2): biochemical pActivity 4.3; cellular pActivity 4.3
- KCNK2 (potassium two pore domain channel subfamily K member 2): biochemical pActivity 5.09; cellular pActivity 6.37
- KDM4E (lysine demethylase 4E): biochemical pActivity 4.65
- KMT2A (lysine methyltransferase 2A): biochemical pActivity 4.35
- LMNA (lamin A/C): biochemical pActivity 5.3
- MAOA (monoamine oxidase A): biochemical pActivity 4.89
- MAPK1 (mitogen-activated protein kinase 1): biochemical pActivity 4.5
- MAPT (microtubule associated protein tau): biochemical pActivity 4.97
- MTOR (mechanistic target of rapamycin kinase): cellular pActivity 4.78
- MYLK (myosin light chain kinase): biochemical pActivity 5.7
- NFKB1 (nuclear factor kappa B subunit 1): biochemical pActivity 4.95
- NR1I2 (nuclear receptor subfamily 1 group I member 2): agonist
- OPRM1 (opioid receptor mu 1): biochemical pActivity 4.96
- PLIN1 (perilipin 1): biochemical pActivity 5.02
- PLIN5 (perilipin 5): biochemical pActivity 5.15
- PMP22 (peripheral myelin protein 22): biochemical pActivity 4.12
- RORC (RAR related orphan receptor C): biochemical pActivity 4.97
- SCN10A (sodium voltage-gated channel alpha subunit 10): biochemical pActivity 4.43
- SCN11A (sodium voltage-gated channel alpha subunit 11): biochemical pActivity 4.43
- SCN1A (sodium voltage-gated channel alpha subunit 1): biochemical pActivity 4.43
- SCN2A (sodium voltage-gated channel alpha subunit 2): biochemical pActivity 4.43
- SCN3A (sodium voltage-gated channel alpha subunit 3): biochemical pActivity 4.43
- SCN4A (sodium voltage-gated channel alpha subunit 4): biochemical pActivity 4.43
- SCN5A (sodium voltage-gated channel alpha subunit 5): biochemical pActivity 4.43
- SCN7A (sodium voltage-gated channel alpha subunit 7): biochemical pActivity 4.43
- SCN8A (sodium voltage-gated channel alpha subunit 8): biochemical pActivity 4.43
- SCN9A (sodium voltage-gated channel alpha subunit 9): biochemical pActivity 4.43
- SMN1 (survival of motor neuron 1, telomeric): biochemical pActivity 5.25
- TBXAS1 (thromboxane A synthase 1): cellular pActivity 4.73
- THPO (thrombopoietin): biochemical pActivity 5.8
- TRPA1 (transient receptor potential cation channel subfamily A member 1): cellular pActivity 6.4
- TRPM3 (transient receptor potential cation channel subfamily M member 3): activator
- TSHR (thyroid stimulating hormone receptor): biochemical pActivity 6.8
- TSPO (translocator protein): biochemical pActivity 9.3

Compound: NIFEDIPINE
